Organism: Danio rerio
Source: Alliance of Genome Resources disease annotations
Evidence codes: IEA electronic annotation

Associated genes (2):
- cacnb4b (calcium voltage-gated channel auxiliary subunit beta 4b): implicated via orthology, IEA based on CACNB4 (Hsa)
- cacnb4a (calcium voltage-gated channel auxiliary subunit beta 4a): implicated via orthology, IEA based on CACNB4 (Hsa)

Disease: episodic ataxia type 5
An episodic ataxia that is characterized by dysarthria and vertigo, develops in early childhood, and has material basis in autosomal dominant inheritance of mutation in the CACNB4 gene.
Identifier: DOID:0050993
Synonyms: EA5
Parent terms: is a cerebellar ataxia; is a episodic ataxia
